# FZD8

Organism: Homo sapiens
Source: Harmonizome dataset Pathway Commons Protein-Protein Interactions
Set type: interacting protein
Association: protein-protein associations from low-throughput or high-throughput protein-protein interaction data
Measurement: association by data aggregation

frizzled class receptor 8. This intronless gene is a member of the frizzled gene family. Members of this family encode seven-transmembrane domain proteins that are receptors for the Wingless type MMTV integration site family of signaling proteins. Most frizzled receptors are coupled to the beta-catenin canonical signaling pathway. This gene is highly expressed in two human cancer cell lines, indicating that it may play a role in several types of cancer. The crystal structure of the extracellular cysteine-rich domain of a similar mouse protein has been determined. [provided by RefSeq, Jul 2008] (NCBI Entrez Gene Database, 8325)

Genes (38):
SAG, GNB2, GNA14, WNT3A, DVL2, USP8, GNG10, RYK, GNB4, GNG4, GNG5, GNG2, ARRB1, SDCBP, CTNNB1, RNF43, DVL1, WNT1, GOPC, DVL3, GNG7, ARRB2, GNG3, LRP6, GNG8,
SUMO1, GNB3, ZNRF3, PARD6A, GNAQ, GNA15, ARR3, GNA11, DACT1, LRP5, GNG13, GNB1, GNG12

Link: http://www.ncbi.nlm.nih.gov/gene/8325
